Organism: Homo sapiens
Source: Orphanet rare diseases and associated genes

Associated genes (54):
- AARS1 (alanyl-tRNA synthetase 1): disease-causing germline mutation(s) (loss of function), PMID:25817015
- ACTL6B (actin like 6B): disease-causing germline mutation(s), PMID:31031012
- AP3B2 (adaptor related protein complex 3 subunit beta 2): disease-causing germline mutation(s), PMID:27889060
- ATP1A2 (ATPase Na+/K+ transporting subunit alpha 2): disease-causing germline mutation(s), PMID:33880529
- ATP1A3 (ATPase Na+/K+ transporting subunit alpha 3): disease-causing germline mutation(s), PMID:33880529
- ATP6V1A (ATPase H+ transporting V1 subunit A): disease-causing germline mutation(s), PMID:29668857
- CACNA1A (calcium voltage-gated channel subunit alpha1 A): disease-causing germline mutation(s), PMID:27476654
- CACNA1B (calcium voltage-gated channel subunit alpha1 B): disease-causing germline mutation(s) (loss of function), PMID:30982612
- CACNA2D1 (calcium voltage-gated channel auxiliary subunit alpha2delta 1): disease-causing germline mutation(s), PMID:35293990
- CDK19 (cyclin dependent kinase 19): disease-causing germline mutation(s), PMID:32330417
- CELF2 (CUGBP Elav-like family member 2): disease-causing germline mutation(s), PMID:33131106
- CLTC (clathrin heavy chain): disease-causing germline mutation(s), PMID:29100083
- CNKSR2 (connector enhancer of kinase suppressor of Ras 2): disease-causing germline mutation(s), PMID:25223753
- CYFIP2 (cytoplasmic FMR1 interacting protein 2): disease-causing germline mutation(s), PMID:29534297
- DALRD3 (DALR anticodon binding domain containing 3): disease-causing germline mutation(s) (loss of function), PMID:32427860
- DEPDC5 (DEP domain containing 5, GATOR1 subcomplex subunit): disease-causing germline mutation(s), PMID:36067010
- DHDDS (dehydrodolichyl diphosphate synthase subunit): disease-causing germline mutation(s), PMID:29100083
- DNM1 (dynamin 1): disease-causing germline mutation(s), PMID:25262651 PMID:25533962
- EEF1A2 (eukaryotic translation elongation factor 1 alpha 2): disease-causing germline mutation(s), PMID:23647072
- FBXO28 (F-box protein 28): disease-causing germline mutation(s), PMID:33280099
- FGF12 (fibroblast growth factor 12): disease-causing germline mutation(s) (gain of function), PMID:27164707
- FOXG1 (forkhead box G1): disease-causing germline mutation(s), PMID:31454984
- FZR1 (fizzy and cell division cycle 20 related 1): disease-causing germline mutation(s), PMID:34788397
- GABBR2 (gamma-aminobutyric acid type B receptor subunit 2): disease-causing germline mutation(s), PMID:25262651
- GABRA2 (gamma-aminobutyric acid type A receptor subunit alpha2): disease-causing germline mutation(s), PMID:31032849
- GABRA5 (gamma-aminobutyric acid type A receptor subunit alpha5): disease-causing germline mutation(s), PMID:31056671
- GABRB2 (gamma-aminobutyric acid type A receptor subunit beta2): disease-causing germline mutation(s), PMID:29100083
- GABRG2 (gamma-aminobutyric acid type A receptor subunit gamma2): disease-causing germline mutation(s), PMID:27864268
- GRIN2D (glutamate ionotropic receptor NMDA type subunit 2D): disease-causing germline mutation(s) (gain of function), PMID:27616483
- HCN1 (hyperpolarization activated cyclic nucleotide gated potassium channel 1): disease-causing germline mutation(s) (gain of function), PMID:24747641 PMID:25678871
- KCNA2 (potassium voltage-gated channel subfamily A member 2): disease-causing germline mutation(s) (loss of function), PMID:25751627 | disease-causing germline mutation(s) (gain of function), PMID:25751627
- KCNB1 (potassium voltage-gated channel subfamily B member 1): disease-causing germline mutation(s), PMID:25164438
- KCNC2 (potassium voltage-gated channel subfamily C member 2): disease-causing germline mutation(s) (loss of function), PMID:35314505
- KCNH5 (potassium voltage-gated channel subfamily H member 5): disease-causing germline mutation(s), PMID:36307226
- MDGA2 (MAM domain containing glycosylphosphatidylinositol anchor 2): disease-causing germline mutation(s), PMID:41570816
- NECAP1 (NECAP endocytosis associated 1): disease-causing germline mutation(s) (loss of function), PMID:24399846
- NTRK2 (neurotrophic receptor tyrosine kinase 2): disease-causing germline mutation(s), PMID:29100083
- NUS1 (NUS1 dehydrodolichyl diphosphate synthase subunit): disease-causing germline mutation(s), PMID:29100083
- PACS2 (phosphofurin acidic cluster sorting protein 2): disease-causing germline mutation(s), PMID:29656858
- PARS2 (prolyl-tRNA synthetase 2, mitochondrial): disease-causing germline mutation(s), PMID:29915213
- PPP3CA (protein phosphatase 3 catalytic subunit alpha): disease-causing germline mutation(s), PMID:28942967
- SCN1A (sodium voltage-gated channel alpha subunit 1): disease-causing germline mutation(s), PMID:24776920
- SCN3A (sodium voltage-gated channel alpha subunit 3): disease-causing germline mutation(s), PMID:29466837
- SCN8A (sodium voltage-gated channel alpha subunit 8): disease-causing germline mutation(s) (gain of function), PMID:22365152 PMID:23708187
- SLC13A5 (solute carrier family 13 member 5): disease-causing germline mutation(s), PMID:24995870
- SLC1A2 (solute carrier family 1 member 2): disease-causing germline mutation(s), PMID:27476654 PMID:28777935
- SLC38A3 (solute carrier family 38 member 3): disease-causing germline mutation(s), PMID:34605855
- SYNGAP1 (synaptic Ras GTPase activating protein 1): candidate gene tested, (not yet assessed) PMID:23708187
- SYNJ1 (synaptojanin 1): disease-causing germline mutation(s), PMID:27435091
- SZT2 (SZT2 subunit of KICSTOR complex): disease-causing germline mutation(s), PMID:23932106
- TRAK1 (trafficking kinesin protein 1): disease-causing germline mutation(s) (loss of function), PMID:28364549
- UBA5 (ubiquitin like modifier activating enzyme 5): disease-causing germline mutation(s) (loss of function), PMID:27545674 PMID:27545681
- UFSP2 (UFM1 specific peptidase 2): disease-causing germline mutation(s) (loss of function), PMID:33473208
- YWHAG (tyrosine 3-monooxygenase/tryptophan 5-monooxygenase activation protein gamma): disease-causing germline mutation(s), PMID:28777935

Disease: Non-specific early-onset epileptic encephalopathy
A rare infantile epilepsy syndrome characterized by early onset of seizures of variable type and severity, potentially associated with a spectrum of clinical signs and symptoms including delay or lack of psychomotor development, intellectual disability, poor or absent speech development, behavioral abnormalities, hypotonia, movement disorders, spasticity, microcephaly, and dysmorphic facial features, among others. Brain imaging findings are also variable and may include cerebral atrophy or white matter abnormalities.
Identifier: ORPHA:442835
Parent terms: is a Neurological channelopathy of the central nervous system due to a genetic sodium channel defect; is a Neurological channelopathy of the central nervous system due to a genetic calcium channel defect; is a Neurological channelopathy of the central nervous system due to a genetic potassium channel defect; is a Neurological channelopathy of the central nervous system due to a genetic GABA receptor defect; is a Monogenic disease with epilepsy; is a Rare syndromic intellectual disability without multiple congenital anomalies/dysmorphic syndrome
